regulation of proton transport
Homo sapiens, Gene Ontology annotations

Any process that modulates the frequency, rate or extent of proton transport into, out of or within a cell, or between cells, by means of some agent such as a transporter or pore.

Identifier: GO:0010155
Parent terms: is a regulation of monoatomic cation transmembrane transport
Regulates: regulates proton transmembrane transport
Child terms with annotated genes: regulation of synaptic vesicle lumen acidification (1); regulation of cytochrome-c oxidase activity (1)
Aspect: biological process
Evidence codes: IEA electronic annotation

Genes annotated directly (1):
- IL13 (interleukin 13): involved in, IEA

Further genes annotated to more specific terms (2):
DMXL2, SPHK2
